RPS24 (Homo sapiens): relations recorded in curated interaction databases

RPS24 interacts with AAR2 (BioGRID) [PMID 28515276]; AATF (BioGRID) [PMID 34079125]; ACE2 (BioGRID) [PMID 36057605]; ACO2 (BioGRID) [PMID 27684187]; ACTB (IntAct) [PMID 15047060]; ACTC1 (BioGRID) [PMID 30890647]; AGR2 (BioGRID) [PMID 30575818]; ANKRD11 (BioGRID) [PMID 34079125]; ANLN (BioGRID) [PMID 31586073]; ANP32E (BioGRID) [PMID 34079125]; ANXA1 (IntAct) [PMID 15047060]; ANXA2 (IntAct) [PMID 15047060]; ANXA6 (IntAct) [PMID 15047060]; ARIH2 (BioGRID) [PMID 31253590]; ATAD5 (BioGRID) [PMID 34079125]; ATG13 (BioGRID) [PMID 35271311]; ATP5F1A (IntAct) [PMID 15047060]; AURKB (BioGRID) [PMID 31586073]; BAP1 (BioGRID) [PMID 35446349]; BBS7 (BioGRID) [PMID 34079125]; BCR (IntAct) [PMID 31585087]; BIRC3 (BioGRID) [PMID 30948266]; BLM (BioGRID) [PMID 34079125]; BMI1 (IntAct/BioGRID) [PMID 34316702]; BMS1 (BioGRID) [PMID 34079125].
RPS24 interacts with BOP1 (BioGRID) [PMID 34079125]; BRCA1 (BioGRID) [PMID 26831064]; BRD4 (BioGRID) [PMID 31239290]; BRIX1 (BioGRID) [PMID 34079125]; BTF3 (BioGRID) [PMID 33644029]; BTRC (BioGRID) [PMID 36199071]; BUD31 (BioGRID) [PMID 34079125]; BYSL (BioGRID) [PMID 35271311]; C18orf21 (BioGRID) [PMID 34079125]; C1QBP (BioGRID) [PMID 32877691]; CAND1 (IntAct/BioGRID) [PMID 21145461]; CAPRIN1 (BioGRID) [PMID 34079125, 35271311]; CAPZB (BioGRID) [PMID 35271311]; CBR1 (IntAct) [PMID 35914814]; CBX1 (IntAct/BioGRID) [PMID 26496610]; CCDC137 (BioGRID) [PMID 34079125]; CCDC168 (BioGRID) [PMID 34079125]; CCDC59 (BioGRID) [PMID 34079125]; CCNF (BioGRID) [PMID 33729478, 36114006]; CCT7 (IntAct/BioGRID) [PMID 30021884]; CD247 (IntAct) [PMID 24502978]; CD4 (IntAct) [PMID 15047060]; CDCA8 (BioGRID) [PMID 34079125]; CDK11A (BioGRID) [PMID 34079125]; CDK2 (BioGRID) [PMID 21319273].
RPS24 interacts with CEBPZ (BioGRID) [PMID 34079125]; CENPC (BioGRID) [PMID 34079125]; CEP135 (IntAct) [PMID 35709258]; CEP63 (IntAct) [PMID 35709258]; CFTR (IntAct) [PMID 31324722, 36012204]; CHD3 (BioGRID) [PMID 28977666]; CHD4 (BioGRID) [PMID 28977666]; CHMP4B (BioGRID) [PMID 31586073]; CHMP4C (BioGRID) [PMID 31586073]; CIC (BioGRID) [PMID 29844126]; CIT (BioGRID) [PMID 31586073]; CMTR1 (BioGRID) [PMID 30320910]; COIL (BioGRID) [PMID 34079125]; COPS5 (IntAct/BioGRID) [PMID 21145461]; CPEB1 (IntAct/BioGRID) [PMID 35140242]; CSNK2A1 (BioGRID) [PMID 35271311]; CTCF (BioGRID) [PMID 30459231, 35271311]; CTNNB1 (BioGRID) [PMID 27684187]; CTNNBL1 (BioGRID) [PMID 33961781, 34079125]; CUL1 (IntAct/BioGRID) [PMID 21145461]; CUL2 (IntAct/BioGRID) [PMID 21145461]; CUL3 (IntAct/BioGRID) [PMID 21145461, 35563538]; CUL4B (IntAct/BioGRID) [PMID 21145461, 28225217]; CUL5 (IntAct/BioGRID) [PMID 21145461]; CYLD (BioGRID) [PMID 27591049].
RPS24 interacts with DCAF1 (BioGRID) [PMID 33961781]; DCC (IntAct/BioGRID) [PMID 20434207]; DDRGK1 (BioGRID) [PMID 32807901]; DDX10 (BioGRID) [PMID 34079125]; DDX18 (BioGRID) [PMID 34079125]; DDX21 (BioGRID) [PMID 22939629, 34079125, 35271311]; DDX24 (BioGRID) [PMID 34079125]; DDX27 (BioGRID) [PMID 34079125]; DDX31 (BioGRID) [PMID 34079125]; DDX3X (IntAct) [PMID 15047060]; DDX49 (BioGRID) [PMID 34079125]; DDX5 (IntAct) [PMID 15047060]; DDX50 (BioGRID) [PMID 34079125]; DDX52 (BioGRID) [PMID 34079125]; DDX54 (BioGRID) [PMID 34079125]; DDX55 (BioGRID) [PMID 34079125]; DDX56 (BioGRID) [PMID 34079125]; DDX6 (IntAct/BioGRID) [PMID 26184334, 35271311]; DHRS2 (IntAct) [PMID 15047060]; DHX33 (BioGRID) [PMID 34079125]; DHX36 (BioGRID) [PMID 33961781]; DHX37 (BioGRID) [PMID 34079125]; DHX9 (BioGRID) [PMID 22939629]; DKC1 (BioGRID) [PMID 34079125]; DNAJC2 (BioGRID) [PMID 35271311].
RPS24 interacts with DNTTIP2 (BioGRID) [PMID 34079125]; DRG1 (BioGRID) [PMID 35271311]; DUX4 (IntAct/BioGRID) [PMID 26816005]; DYNC1H1 (BioGRID) [PMID 22863883]; DYRK1A (BioGRID) [PMID 30773093]; E4F1 (IntAct/BioGRID) [PMID 28514442]; EBNA1BP2 (BioGRID) [PMID 34079125]; ECPAS (BioGRID) [PMID 34079125]; ECT2 (BioGRID) [PMID 31586073]; EDF1 (BioGRID) [PMID 34079125]; EED (BioGRID) [PMID 24457600]; EEF1A1 (BioGRID) [PMID 22939629]; EEF1B2 (IntAct) [PMID 15047060]; EEF2 (BioGRID) [PMID 22939629]; EFTUD2 (BioGRID) [PMID 28515276]; EIF2A (BioGRID) [PMID 22863883, 34079125]; EIF2S3 (BioGRID) [PMID 35271311]; EIF3B (IntAct/BioGRID) [PMID 15047060, 34079125, 35271311]; EIF3C (IntAct/BioGRID) [PMID 15047060, 22939629]; EIF3CL (BioGRID) [PMID 22863883]; EIF3D (IntAct) [PMID 15047060]; EIF3E (IntAct/BioGRID) [PMID 15047060, 26496610]; EIF3I (IntAct) [PMID 15047060]; EIF3J (BioGRID) [PMID 34079125]; EIF3K (IntAct) [PMID 15047060].
RPS24 interacts with EIF3M (IntAct) [PMID 15047060]; EIF4A2 (IntAct) [PMID 15047060]; EIF4A3 (IntAct/BioGRID) [PMID 22939629, 23084401]; EIF4B (BioGRID) [PMID 29228324]; EIF5 (BioGRID) [PMID 35271311]; EIF6 (BioGRID) [PMID 22939629]; ELOA (BioGRID) [PMID 34079125]; EMC9 (BioGRID) [PMID 35271311]; ENO1 (IntAct) [PMID 15047060]; ENY2 (BioGRID) [PMID 35271311]; ERBIN (IntAct) [PMID 31585087]; ERCC6 (BioGRID) [PMID 31722399]; ESF1 (BioGRID) [PMID 34079125]; ESR1 (IntAct/BioGRID) [PMID 21182205]; ESR2 (IntAct) [PMID 21182203]; EXOSC10 (BioGRID) [PMID 34079125]; EZH2 (BioGRID) [PMID 36517590]; FAM32A (BioGRID) [PMID 34079125]; FANCD2 (BioGRID) [PMID 31180492]; FANCI (BioGRID) [PMID 34079125]; FARSB (IntAct) [PMID 15047060]; FAU (IntAct/BioGRID) [PMID 22863883, 25901680, 29143818]; FBL (BioGRID) [PMID 22939629, 34079125]; FBXO7 (BioGRID) [PMID 27503909]; FBXW7 (BioGRID) [PMID 33658012].
RPS24 interacts with FGF13 (BioGRID) [PMID 33961781]; FN1 (IntAct/BioGRID) [PMID 19738201]; FTSJ3 (BioGRID) [PMID 34079125]; FUS (IntAct) [PMID 27460707]; FZR1 (BioGRID) [PMID 33306668]; G3BP1 (IntAct/BioGRID) [PMID 34901782, 35271311]; G3BP2 (IntAct/BioGRID) [PMID 34901782, 35271311]; GABARAP (IntAct) [PMID 20562859]; GABARAPL1 (IntAct) [PMID 20562859]; GABARAPL2 (IntAct) [PMID 20562859]; GAPDH (IntAct) [PMID 15047060]; GATA2 (IntAct/BioGRID) [PMID 35140242]; GKAP1 (BioGRID) [PMID 34079125]; GNAI2 (IntAct) [PMID 15047060]; GNL2 (BioGRID) [PMID 34079125]; GNL3 (BioGRID) [PMID 22939629, 34079125]; GNL3L (BioGRID) [PMID 34079125]; GPATCH4 (BioGRID) [PMID 34079125]; GSPT1 (BioGRID) [PMID 35271311]; GTF2F1 (BioGRID) [PMID 34079125]; GTPBP4 (BioGRID) [PMID 34079125]; H1-1 (BioGRID) [PMID 33961781]; H1-10 (BioGRID) [PMID 34079125]; H1-2 (BioGRID) [PMID 33961781]; H1-4 (BioGRID) [PMID 33961781].
RPS24 interacts with H1-6 (BioGRID) [PMID 33961781]; H2AC4 (BioGRID) [PMID 33961781]; H2AC7 (BioGRID) [PMID 22939629]; H2AC8 (BioGRID) [PMID 33961781]; H2BC10 (IntAct) [PMID 15047060]; H2BC4 (IntAct) [PMID 15047060]; H2BC6 (IntAct) [PMID 15047060]; H2BC7 (IntAct) [PMID 15047060]; H2BC8 (IntAct) [PMID 15047060]; HDAC6 (BioGRID) [PMID 35676659]; HEATR1 (BioGRID) [PMID 34079125]; HERC2 (BioGRID) [PMID 33961781]; HEXIM1 (BioGRID) [PMID 29845934]; HIF1AN (IntAct/BioGRID) [PMID 26972000]; HMGB1 (IntAct/BioGRID) [PMID 29721183]; HNRNPA1 (IntAct) [PMID 15047060]; HNRNPA2B1 (IntAct) [PMID 15047060]; HNRNPD (IntAct) [PMID 15047060]; HNRNPDL (BioGRID) [PMID 34079125]; HNRNPH1 (IntAct) [PMID 15047060]; HNRNPM (BioGRID) [PMID 22939629]; HNRNPU (IntAct/BioGRID) [PMID 22939629, 26496610]; HP1BP3 (BioGRID) [PMID 22939629]; HSP90AA1 (IntAct) [PMID 15047060]; HSP90AB1 (IntAct) [PMID 15047060].
RPS24 interacts with HSPA1A (BioGRID) [PMID 32687490]; HSPA1B (BioGRID) [PMID 32687490]; HSPA7 (BioGRID) [PMID 32687490]; HSPA8 (IntAct) [PMID 15047060]; HSPD1 (IntAct) [PMID 15047060]; HUWE1 (BioGRID) [PMID 25147182]; IFT20 (BioGRID) [PMID 29615496]; IKZF1 (BioGRID) [PMID 35583604]; IKZF3 (BioGRID) [PMID 35583604]; ILF2 (BioGRID) [PMID 22939629]; ILF3 (BioGRID) [PMID 22939629, 35271311]; ISG20L2 (BioGRID) [PMID 34079125]; ITFG1 (BioGRID) [PMID 25437307]; ITGA4 (BioGRID) [PMID 22623428]; JUN (IntAct) [PMID 25609649]; KDR (IntAct) [PMID 31585087]; KIF14 (BioGRID) [PMID 31586073]; KIF20A (BioGRID) [PMID 31586073]; KIF23 (BioGRID) [PMID 31586073]; KLF12 (IntAct/BioGRID) [PMID 35140242]; KLF4 (IntAct/BioGRID) [PMID 35140242]; KNOP1 (BioGRID) [PMID 34079125]; KPNB1 (IntAct) [PMID 15047060]; KRI1 (BioGRID) [PMID 34079125]; KRR1 (BioGRID) [PMID 33961781, 34079125].
RPS24 interacts with L1TD1 (IntAct) [PMID 25702638]; LARP4B (BioGRID) [PMID 34079125]; LARP7 (BioGRID) [PMID 29845934, 34079125]; LAS1L (BioGRID) [PMID 34079125]; LCK (IntAct) [PMID 15047060]; LIN28A (IntAct/BioGRID) [PMID 33961781, 34816099]; LOXL2 (BioGRID) [PMID 31409639]; LRPPRC (IntAct) [PMID 15047060]; LRRK2 (IntAct) [PMID 31046837]; LTV1 (BioGRID) [PMID 33961781]; LYAR (BioGRID) [PMID 34079125]; MACROH2A1 (BioGRID) [PMID 34079125]; MAGEB2 (BioGRID) [PMID 33961781]; MAGOH (IntAct/BioGRID) [PMID 23084401]; MAK16 (BioGRID) [PMID 34079125]; MAP3K14 (IntAct/BioGRID) [PMID 14743216, 31980649]; MAPT (IntAct) [PMID 26269332, 35063084]; MEN1 (BioGRID) [PMID 35850772]; MEPCE (BioGRID) [PMID 29845934]; METAP2 (BioGRID) [PMID 35271311]; MFAP1 (BioGRID) [PMID 34079125]; MME (IntAct) [PMID 15047060]; MOGS (BioGRID) [PMID 22939629]; MOV10 (BioGRID) [PMID 22939629]; MPHOSPH10 (BioGRID) [PMID 34079125].
RPS24 interacts with MRPS18C (BioGRID) [PMID 33961781]; MRPS26 (BioGRID) [PMID 33961781]; MSH2 (BioGRID) [PMID 22939629]; MSX2 (BioGRID) [PMID 35356984]; MTDH (BioGRID) [PMID 34079125]; MYBBP1A (BioGRID) [PMID 22939629, 33961781, 34079125]; MYC (BioGRID) [PMID 29467282, 35013218, 36424410]; MYCN (BioGRID) [PMID 35013218]; MYL12A (IntAct) [PMID 15047060]; MYL6 (IntAct) [PMID 15047060]; NAT10 (BioGRID) [PMID 34079125]; NBR1 (BioGRID) [PMID 33545068]; NCAPD3 (BioGRID) [PMID 34079125]; NCAPH (BioGRID) [PMID 35271311]; NCL (IntAct/BioGRID) [PMID 15047060, 22939629, 27049334, 34079125]; NDN (BioGRID) [PMID 32529326]; NDUFAF2 (BioGRID) [PMID 22939629]; NEIL1 (BioGRID) [PMID 33961781]; NEK4 (IntAct/BioGRID) [PMID 25798074]; NEPRO (BioGRID) [PMID 34079125]; NEURL4 (BioGRID) [PMID 33961781]; NFIA (BioGRID) [PMID 22939629]; NFKB2 (IntAct) [PMID 14743216]; NFX1 (BioGRID) [PMID 31059266]; NGDN (BioGRID) [PMID 33961781, 34079125].
RPS24 interacts with NIFK (BioGRID) [PMID 22939629, 34079125]; NKRF (BioGRID) [PMID 34079125]; NOC2L (BioGRID) [PMID 34079125]; NOC3L (BioGRID) [PMID 34079125]; NOL10 (BioGRID) [PMID 34079125]; NOL8 (BioGRID) [PMID 34079125]; NOL9 (BioGRID) [PMID 34079125]; NOLC1 (BioGRID) [PMID 34079125]; NOM1 (BioGRID) [PMID 34079125]; NOP14 (BioGRID) [PMID 34079125]; NOP2 (BioGRID) [PMID 34079125]; NOP53 (BioGRID) [PMID 33961781, 34079125]; NOP56 (IntAct/BioGRID) [PMID 22939629, 26496610, 34079125]; NOP58 (BioGRID) [PMID 22939629, 34079125]; NPM1 (IntAct/BioGRID) [PMID 15047060, 26496610, 34079125]; NR2C2 (BioGRID) [PMID 30463901]; NUDCD2 (BioGRID) [PMID 32665550]; NUP188 (BioGRID) [PMID 22863883]; NUP205 (BioGRID) [PMID 34079125]; NUSAP1 (BioGRID) [PMID 34079125]; NVL (BioGRID) [PMID 34079125]; OGT (BioGRID) [PMID 32994395]; PABPC4L (BioGRID) [PMID 33961781]; PAGE4 (BioGRID) [PMID 32698014]; PAH (BioGRID) [PMID 21988832].
RPS24 interacts with PAN2 (BioGRID) [PMID 23398456]; PARN (BioGRID) [PMID 34079125]; PCBD1 (IntAct/BioGRID) [PMID 20195357]; PCDH7 (BioGRID) [PMID 36762613]; PDCD11 (BioGRID) [PMID 34079125]; PDZD8 (BioGRID) [PMID 35271311]; PES1 (BioGRID) [PMID 34079125]; PHAX (BioGRID) [PMID 33961781]; PHB1 (IntAct/BioGRID) [PMID 15047060, 27025967]; PHF2 (BioGRID) [PMID 34079125]; PHF8 (BioGRID) [PMID 34079125]; PIH1D1 (BioGRID) [PMID 28515276]; PINX1 (BioGRID) [PMID 34079125]; PLEKHA4 (BioGRID) [PMID 31091453]; PNISR (BioGRID) [PMID 21988832]; PNO1 (BioGRID) [PMID 22863883]; POC5 (IntAct) [PMID 35709258]; POU2F1 (BioGRID) [PMID 27465491]; PPAN (BioGRID) [PMID 34079125]; PPM1G (BioGRID) [PMID 34079125]; PPP1CA (BioGRID) [PMID 22939629]; PPP1CC (BioGRID) [PMID 30344098, 34079125]; PRC1 (BioGRID) [PMID 31586073]; PRKN (BioGRID) [PMID 35256949]; PRKRA (BioGRID) [PMID 33961781].
RPS24 interacts with PRPF19 (BioGRID) [PMID 22939629]; PRPF31 (BioGRID) [PMID 34079125]; PRPF6 (BioGRID) [PMID 22939629, 34079125]; PRPF8 (BioGRID) [PMID 28515276]; PRUNE2 (BioGRID) [PMID 22863883]; PSIP1 (BioGRID) [PMID 22939629]; PSMD1 (BioGRID) [PMID 34079125]; PSPC1 (BioGRID) [PMID 35271311]; PTPRC (IntAct) [PMID 31585087]; PUM3 (BioGRID) [PMID 34079125]; PWP2 (BioGRID) [PMID 34079125]; PXN (BIND) [PMID 15163412]; PYHIN1 (BioGRID) [PMID 28077445]; PYM1 (BioGRID) [PMID 22863883, 34079125]; RACK1 (IntAct/BioGRID) [PMID 15047060, 25901680, 29143818, 35271311]; RALY (BioGRID) [PMID 34079125]; RAN (IntAct) [PMID 15047060]; RARA (BioGRID) [PMID 26496610, 34079125]; RBIS (BioGRID) [PMID 34079125]; RBM19 (BioGRID) [PMID 34079125]; RBM28 (BioGRID) [PMID 34079125]; RBM34 (BioGRID) [PMID 34079125]; RBM39 (BioGRID) [PMID 28302793, 35271311]; RBM42 (BioGRID) [PMID 35271311]; RBM8A (BioGRID) [PMID 35271311].
RPS24 interacts with RC3H1 (BioGRID) [PMID 26170170, 30209976]; RC3H2 (BioGRID) [PMID 30209976]; RCBTB2 (BioGRID) [PMID 33961781]; RCHY1 (BioGRID) [PMID 34091597]; RECQL4 (BioGRID) [PMID 29229926]; REST (BioGRID) [PMID 27976729]; REXO4 (BioGRID) [PMID 34079125]; RGPD8 (BioGRID) [PMID 33961781]; RIOK3 (BioGRID) [PMID 34079125, 35271311]; RNF10 (BioGRID) [PMID 34079125]; RNF113A (BioGRID) [PMID 35819319]; RNF2 (BioGRID) [PMID 24457600]; RNF4 (BioGRID) [PMID 29180619]; RPL10 (IntAct/BioGRID) [PMID 22939629, 26496610]; RPL10A (IntAct/BioGRID) [PMID 22939629, 25901680, 29143818]; RPL10L (IntAct/BioGRID) [PMID 22939629, 25901680, 29143818]; RPL11 (IntAct/BioGRID) [PMID 15047060, 22939629, 25901680, 29143818, 35271311]; RPL12 (BioGRID) [PMID 22939629]; RPL13 (IntAct/BioGRID) [PMID 25901680, 29143818, 34079125]; RPL13A (IntAct) [PMID 25901680, 29143818]; RPL14 (IntAct/BioGRID) [PMID 22939629, 25901680, 29143818, 33961781]; RPL15 (IntAct/BioGRID) [PMID 22939629, 25901680, 29143818]; RPL17 (IntAct/BioGRID) [PMID 22939629, 25901680, 29143818]; RPL18 (IntAct/BioGRID) [PMID 15047060, 22939629, 25901680, 29143818]; RPL18A (IntAct/BioGRID) [PMID 22939629, 25901680, 29143818].
RPS24 interacts with RPL19 (IntAct/BioGRID) [PMID 22939629, 25901680, 29143818, 33961781, 35271311]; RPL21 (IntAct/BioGRID) [PMID 22939629, 25901680, 29143818]; RPL22 (IntAct/BioGRID) [PMID 15047060, 22939629, 25901680, 29143818]; RPL23 (IntAct/BioGRID) [PMID 22939629, 25901680, 29143818]; RPL23A (IntAct/BioGRID) [PMID 22939629, 25901680, 29143818, 33961781]; RPL24 (IntAct/BioGRID) [PMID 22939629, 25901680, 29143818, 34079125]; RPL26 (IntAct) [PMID 25901680, 29143818]; RPL26L1 (BioGRID) [PMID 33961781]; RPL27 (IntAct/BioGRID) [PMID 22939629, 25901680, 29143818]; RPL27A (IntAct) [PMID 25901680, 29143818]; RPL28 (IntAct) [PMID 25901680, 29143818]; RPL29 (IntAct/BioGRID) [PMID 22939629, 25901680, 29143818]; RPL3 (IntAct/BioGRID) [PMID 22939629, 25901680, 29143818]; RPL30 (IntAct/BioGRID) [PMID 22939629, 25901680, 29143818]; RPL31 (IntAct/BioGRID) [PMID 22939629, 25901680, 29143818, 33961781]; RPL32 (IntAct) [PMID 25901680, 29143818]; RPL34 (IntAct) [PMID 25901680, 29143818]; RPL35 (IntAct/BioGRID) [PMID 22939629, 25901680, 29143818, 33961781]; RPL35A (IntAct) [PMID 25901680, 29143818]; RPL36 (IntAct/BioGRID) [PMID 22939629, 25901680, 29143818]; RPL36A (IntAct) [PMID 25901680, 29143818]; RPL37 (IntAct) [PMID 25901680, 29143818]; RPL37A (IntAct/BioGRID) [PMID 22939629, 25901680, 28514442, 29143818]; RPL38 (IntAct) [PMID 25901680, 29143818]; RPL39 (IntAct) [PMID 25901680, 29143818].
RPS24 interacts with RPL4 (IntAct/BioGRID) [PMID 22939629, 25901680, 29143818]; RPL41 (IntAct) [PMID 25901680, 29143818]; RPL5 (IntAct/BioGRID) [PMID 22939629, 25901680, 29143818, 34079125, 35271311]; RPL6 (IntAct/BioGRID) [PMID 22939629, 25901680, 29143818]; RPL7 (IntAct/BioGRID) [PMID 15047060, 22939629, 25901680, 29143818]; RPL7A (IntAct/BioGRID) [PMID 15047060, 22939629, 25901680, 29143818, 33961781, 34079125]; RPL8 (IntAct/BioGRID) [PMID 25901680, 26186194, 28514442, 29143818]; RPL9 (IntAct/BioGRID) [PMID 22939629, 25901680, 29143818]; RPL9P7 (IntAct/BioGRID) [PMID 22939629, 25901680, 29143818]; RPL9P8 (IntAct/BioGRID) [PMID 22939629, 25901680, 29143818]; RPLP0 (IntAct/BioGRID) [PMID 15047060, 22939629, 33961781]; RPLP0P6 (BioGRID) [PMID 22939629]; RPLP1 (IntAct/BioGRID) [PMID 15047060, 22939629]; RPLP2 (BioGRID) [PMID 22939629]; RPS10 (IntAct/BioGRID) [PMID 15047060, 22863883, 22939629, 25901680, 29143818, 33961781]; RPS10P5 (BioGRID) [PMID 22939629]; RPS11 (IntAct/BioGRID) [PMID 22863883, 22939629, 25901680, 29143818, 35271311]; RPS12 (IntAct/BioGRID) [PMID 15047060, 22863883, 22939629, 29143818]; RPS13 (IntAct/BioGRID) [PMID 15047060, 22863883, 22939629, 25901680, 29143818]; RPS14 (IntAct/BioGRID) [PMID 22863883, 22939629, 25901680, 29143818]; RPS15 (IntAct/BioGRID) [PMID 22939629, 25901680, 29143818, 33961781]; RPS15A (IntAct/BioGRID) [PMID 22863883, 22939629, 25901680, 29143818]; RPS16 (IntAct/BioGRID) [PMID 22863883, 22939629, 25901680, 29143818, 33961781, 35271311]; RPS17 (IntAct/BioGRID) [PMID 22939629, 25901680, 29143818]; RPS18 (IntAct/BioGRID) [PMID 15047060, 22863883, 25901680, 29143818].
RPS24 interacts with RPS19 (IntAct/BioGRID) [PMID 15047060, 22863883, 22939629, 25901680, 29143818, 33961781]; RPS2 (IntAct/BioGRID) [PMID 22863883, 22939629, 25901680, 26186194, 28514442, 29143818 and 1 more]; RPS20 (IntAct/BioGRID) [PMID 22863883, 25901680, 29143818]; RPS21 (IntAct/BioGRID) [PMID 22939629, 25901680, 29143818]; RPS23 (IntAct/BioGRID) [PMID 22863883, 22939629, 25901680, 29143818]; RPS25 (IntAct/BioGRID) [PMID 22863883, 22939629, 25901680, 29143818]; RPS26 (IntAct/BioGRID) [PMID 22863883, 22939629, 25901680, 29143818]; RPS27 (IntAct/BioGRID) [PMID 22863883, 25901680, 29143818]; RPS27A (IntAct/BioGRID) [PMID 22939629, 25901680, 29143818]; RPS27L (BioGRID) [PMID 22939629]; RPS28 (IntAct/BioGRID) [PMID 22863883, 25901680, 29143818]; RPS29 (IntAct/BioGRID) [PMID 22863883, 25901680, 29143818]; RPS3 (IntAct/BioGRID) [PMID 22863883, 22939629, 25901680, 29143818, 33961781]; RPS3A (IntAct/BioGRID) [PMID 15047060, 22863883, 22939629, 25901680, 29143818, 33961781 and 1 more]; RPS4X (IntAct/BioGRID) [PMID 15047060, 22863883, 22939629, 25901680, 29143818]; RPS5 (IntAct/BioGRID) [PMID 22863883, 22939629, 25901680, 29143818]; RPS6 (IntAct/BioGRID) [PMID 22863883, 22939629, 25901680, 29143818, 29568061, 33961781]; RPS6KB2 (BioGRID) [PMID 30320934]; RPS7 (IntAct/BioGRID) [PMID 15047060, 22863883, 22939629, 25901680, 29143818]; RPS8 (IntAct/BioGRID) [PMID 15047060, 22863883, 22939629, 25901680, 29143818, 33961781]; RPS9 (IntAct/BioGRID) [PMID 15047060, 22863883, 22939629, 25901680, 29143818, 33961781 and 1 more]; RPSA (IntAct/BioGRID) [PMID 15047060, 22939629, 25901680, 29143818, 33961781]; RPSA2 (BioGRID) [PMID 33961781]; RRP12 (BioGRID) [PMID 34079125]; RRP15 (BioGRID) [PMID 34079125].
RPS24 interacts with RRP1B (IntAct/BioGRID) [PMID 20926688, 34079125]; RRP36 (BioGRID) [PMID 34079125]; RRP7A (BioGRID) [PMID 34079125]; RRP8 (BioGRID) [PMID 34079125]; RRP9 (BioGRID) [PMID 34079125]; RRS1 (IntAct/BioGRID) [PMID 28514442, 33961781, 34079125]; RSL1D1 (BioGRID) [PMID 34079125]; RUFY1 (BioGRID) [PMID 36282215]; SDAD1 (BioGRID) [PMID 34079125]; SEC61B (BioGRID) [PMID 35271311]; SENP3 (BioGRID) [PMID 34079125]; SERBP1 (BioGRID) [PMID 22863883, 34079125]; SET (BioGRID) [PMID 34079125]; SF3B6 (BioGRID) [PMID 22939629]; SIRT7 (BioGRID) [PMID 22586326]; SLC25A5 (BioGRID) [PMID 22939629]; SLFN11 (BioGRID) [PMID 33536335]; SLX9 (BioGRID) [PMID 34079125]; SMURF1 (BioGRID) [PMID 23184937]; SNAI1 (BioGRID) [PMID 29331416]; SND1 (BioGRID) [PMID 34079125]; SNIP1 (BioGRID) [PMID 30404004]; SNRNP70 (BioGRID) [PMID 29802200]; SNU13 (BioGRID) [PMID 22939629]; SPATS2L (BioGRID) [PMID 34079125].
RPS24 interacts with SPRTN (BioGRID) [PMID 33567341]; SPTAN1 (BioGRID) [PMID 22863883]; SQSTM1 (BioGRID) [PMID 30581152]; SRFBP1 (BioGRID) [PMID 34079125]; SRP19 (BioGRID) [PMID 35271311]; SRP68 (BioGRID) [PMID 35271311]; SRP72 (BioGRID) [PMID 35271311]; SRP9 (BioGRID) [PMID 35271311]; SRSF1 (IntAct/BioGRID) [PMID 19116412, 33961781]; SRSF5 (BioGRID) [PMID 33961781]; SSB (BioGRID) [PMID 35271311]; SSRP1 (IntAct) [PMID 15047060]; STAM2 (IntAct) [PMID 31585087]; STAT1 (IntAct) [PMID 31585087]; STEEP1 (BioGRID) [PMID 34079125]; STIP1 (BioGRID) [PMID 33239621]; STK17B (IntAct/BioGRID) [PMID 21988832]; STRBP (BioGRID) [PMID 34079125]; STUB1 (BioGRID) [PMID 29091030]; SUPT5H (BioGRID) [PMID 34079125]; SURF6 (BioGRID) [PMID 33961781, 34079125]; TAF9 (IntAct/BioGRID) [PMID 20195357]; TARDBP (BioGRID) [PMID 20020773]; TBL3 (BioGRID) [PMID 34079125]; TDRD3 (BioGRID) [PMID 34079125].
RPS24 interacts with TEX10 (BioGRID) [PMID 33961781, 34079125]; TFCP2 (IntAct/BioGRID) [PMID 20195357, 31501420]; TIPARP (BioGRID) [PMID 35439318]; TLX1 (IntAct/BioGRID) [PMID 35140242]; TNF (BioGRID) [PMID 27545878]; TNIP2 (BioGRID) [PMID 27609421]; TNPO1 (IntAct) [PMID 15047060]; TNS3 (IntAct) [PMID 31585087]; TOP2A (BioGRID) [PMID 35271311]; TOP2B (BioGRID) [PMID 34079125]; TP53 (BioGRID) [PMID 23443559, 31152661]; TRIM25 (IntAct/BioGRID) [PMID 22810585, 29117863]; TRIM31 (BioGRID) [PMID 34650049]; TRIM67 (BioGRID) [PMID 36215168]; TSR1 (BioGRID) [PMID 22863883, 34079125, 35271311]; TUBA1A (IntAct) [PMID 15047060]; TUBB (IntAct) [PMID 15047060]; TUBB3 (BioGRID) [PMID 33961781]; TUFM (BioGRID) [PMID 22939629]; TXNL1 (BioGRID) [PMID 34079125]; U2AF1 (BioGRID) [PMID 22939629]; U2AF2 (BioGRID) [PMID 22939629]; UBA52 (IntAct) [PMID 25901680, 29143818]; UBB (IntAct) [PMID 15047060]; UBE2O (BioGRID) [PMID 36273042].
RPS24 interacts with UBL4A (BioGRID) [PMID 23246001]; UBTF (BioGRID) [PMID 34079125]; UFL1 (BioGRID) [PMID 32807901]; UPF3B (BioGRID) [PMID 34079125]; URB1 (BioGRID) [PMID 34079125]; URB2 (BioGRID) [PMID 34079125]; USP14 (BioGRID) [PMID 30425250]; USP36 (BioGRID) [PMID 34079125]; UTP14A (BioGRID) [PMID 34079125]; UTP20 (BioGRID) [PMID 34079125]; UTP25 (BioGRID) [PMID 34079125]; UTP3 (BioGRID) [PMID 34079125]; VANGL1 (BioGRID) [PMID 33961781]; VCAM1 (IntAct/BioGRID) [PMID 19738201, 22623428]; VCL (BIND) [PMID 15163412]; VDAC1 (IntAct) [PMID 15047060]; VDAC2 (IntAct) [PMID 15047060]; VDAC3 (IntAct) [PMID 15047060]; VIM (IntAct) [PMID 15047060]; VRK1 (BioGRID) [PMID 28927264]; VRK3 (BioGRID) [PMID 28927264]; WDR26 (BioGRID) [PMID 22863883]; WDR3 (BioGRID) [PMID 34079125]; WDR36 (BioGRID) [PMID 34079125]; WDR43 (BioGRID) [PMID 34079125].
RPS24 interacts with WWP2 (BioGRID) [PMID 31048545]; XRN2 (BioGRID) [PMID 34079125]; YAP1 (BioGRID) [PMID 31501420]; YBX1 (IntAct/BioGRID) [PMID 15047060, 22118625, 33961781]; ZC3H15 (BioGRID) [PMID 34079125]; ZC3H18 (IntAct/BioGRID) [PMID 29298432]; ZC3H3 (BioGRID) [PMID 33961781]; ZC3HAV1 (BioGRID) [PMID 33961781]; ZCCHC9 (BioGRID) [PMID 33961781]; ZFP36L2 (BioGRID) [PMID 29449217]; ZMYND8 (BioGRID) [PMID 25593309]; ZNF106 (BioGRID) [PMID 34079125]; ZNF346 (BioGRID) [PMID 33961781]; ZNF598 (BioGRID) [PMID 34079125]; ZNF644 (BioGRID) [PMID 34079125]; ZNF668 (BioGRID) [PMID 33961781]; ZNF746 (BioGRID) [PMID 25315684]; ZRANB1 (BioGRID) [PMID 35944360].
RPS24 is in a complex with ACTA2 (CORUM) [PMID 12777385]; ACTG2 (CORUM) [PMID 12777385]; BRIX1 (CORUM) [PMID 12777385]; DDX21 (CORUM) [PMID 12777385]; DHX9 (CORUM) [PMID 12777385]; EBNA1BP2 (CORUM) [PMID 12777385]; EEF1A1 (CORUM) [PMID 12777385]; EEF2 (CORUM) [PMID 12777385]; FAU (IntAct/CORUM) [PMID 14681386, 14681455, 15883184, 25901680, 30075139]; FBL (CORUM) [PMID 12777385]; GNL3 (CORUM) [PMID 12777385]; H1-10 (CORUM) [PMID 12777385]; H1-3 (CORUM) [PMID 12777385]; H2BC14 (CORUM) [PMID 12777385]; HNRNPA1 (CORUM) [PMID 12777385]; HNRNPM (CORUM) [PMID 12777385]; HNRNPU (CORUM) [PMID 12777385]; IGF2BP1 (CORUM) [PMID 12777385]; ILF2 (CORUM) [PMID 12777385]; ILF3 (CORUM) [PMID 12777385]; LUC7L2 (CORUM) [PMID 12777385]; LYAR (CORUM) [PMID 12777385]; MYBBP1A (CORUM) [PMID 12777385]; NAP1L1 (CORUM) [PMID 12777385]; NCL (CORUM) [PMID 12777385].
RPS24 is in a complex with NOLC1 (CORUM) [PMID 12777385]; NOP56 (CORUM) [PMID 12777385]; NOP58 (CORUM) [PMID 12777385]; NPM1 (CORUM) [PMID 12777385]; PWP1 (CORUM) [PMID 12777385]; RACK1 (IntAct) [PMID 14681455, 25901680, 30075139]; RBM28 (CORUM) [PMID 12777385]; RNA18S5 (IntAct) [PMID 14681455, 25901680, 30075139]; RPL10 (CORUM) [PMID 12777385, 14681386]; RPL10A (CORUM) [PMID 12777385, 14681386]; RPL11 (CORUM) [PMID 12777385, 14681386]; RPL12 (CORUM) [PMID 12777385, 14681386]; RPL13 (CORUM) [PMID 12777385, 14681386]; RPL13A (CORUM) [PMID 12777385, 14681386]; RPL14 (CORUM) [PMID 12777385, 14681386]; RPL15 (CORUM) [PMID 12777385, 14681386]; RPL17 (CORUM) [PMID 12777385, 14681386]; RPL18 (CORUM) [PMID 12777385, 14681386]; RPL18A (CORUM) [PMID 12777385, 14681386]; RPL19 (CORUM) [PMID 12777385, 14681386]; RPL21 (CORUM) [PMID 12777385, 14681386]; RPL22 (CORUM) [PMID 12777385, 14681386]; RPL23 (CORUM) [PMID 12777385, 14681386]; RPL23A (CORUM) [PMID 12777385, 14681386]; RPL24 (CORUM) [PMID 12777385, 14681386].
RPS24 is in a complex with RPL26 (CORUM) [PMID 12777385, 14681386]; RPL27 (CORUM) [PMID 12777385, 14681386]; RPL27A (CORUM) [PMID 12777385, 14681386]; RPL28 (CORUM) [PMID 12777385, 14681386]; RPL29 (CORUM) [PMID 12777385, 14681386]; RPL3 (CORUM) [PMID 12777385, 14681386]; RPL30 (CORUM) [PMID 12777385, 14681386]; RPL31 (CORUM) [PMID 12777385, 14681386]; RPL32 (CORUM) [PMID 12777385, 14681386]; RPL34 (CORUM) [PMID 14681386]; RPL35 (CORUM) [PMID 12777385, 14681386]; RPL35A (CORUM) [PMID 12777385, 14681386]; RPL36 (CORUM) [PMID 12777385, 14681386]; RPL36A (CORUM) [PMID 12777385, 14681386]; RPL37 (CORUM) [PMID 14681386]; RPL37A (CORUM) [PMID 12777385, 14681386]; RPL38 (CORUM) [PMID 14681386]; RPL39 (CORUM) [PMID 12777385, 14681386]; RPL4 (CORUM) [PMID 12777385, 14681386]; RPL41 (CORUM) [PMID 14681386]; RPL5 (CORUM) [PMID 12777385, 14681386]; RPL6 (CORUM) [PMID 12777385, 14681386]; RPL7 (CORUM) [PMID 12777385, 14681386]; RPL7A (CORUM) [PMID 12777385, 14681386]; RPL8 (CORUM) [PMID 12777385, 14681386].
RPS24 is in a complex with RPL9 (CORUM) [PMID 12777385, 14681386]; RPL9P7 (CORUM) [PMID 12777385, 14681386]; RPL9P8 (CORUM) [PMID 12777385, 14681386]; RPLP0 (CORUM) [PMID 12777385, 14681386]; RPLP1 (CORUM) [PMID 12777385, 14681386]; RPLP2 (CORUM) [PMID 12777385, 14681386]; RPS10 (IntAct/CORUM) [PMID 14681386, 14681455, 15883184, 25901680, 30075139]; RPS11 (IntAct/CORUM) [PMID 12777385, 14681386, 14681455, 15883184, 25901680, 30075139]; RPS12 (IntAct/CORUM) [PMID 12777385, 14681386, 14681455, 15883184, 25901680, 30075139]; RPS13 (IntAct/CORUM) [PMID 12777385, 14681386, 14681455, 15883184, 25901680, 30075139]; RPS14 (IntAct/CORUM) [PMID 12777385, 14681386, 14681455, 15883184, 25901680, 30075139]; RPS15 (IntAct/CORUM) [PMID 12777385, 14681386, 14681455, 15883184, 25901680, 30075139]; RPS15A (IntAct/CORUM) [PMID 12777385, 14681386, 14681455, 15883184, 25901680, 30075139]; RPS16 (IntAct/CORUM) [PMID 12777385, 14681386, 14681455, 15883184, 25901680, 30075139]; RPS17 (IntAct/CORUM) [PMID 12777385, 14681386, 14681455, 15883184, 25901680, 30075139]; RPS18 (IntAct/CORUM) [PMID 12777385, 14681386, 14681455, 15883184, 25901680, 30075139]; RPS19 (IntAct/CORUM) [PMID 14681386, 14681455, 15883184, 25901680, 30075139]; RPS2 (IntAct/CORUM) [PMID 12777385, 14681386, 14681455, 15883184, 25901680, 30075139]; RPS20 (IntAct/CORUM) [PMID 14681386, 14681455, 15883184, 25901680, 30075139]; RPS21 (IntAct/CORUM) [PMID 14681386, 14681455, 15883184, 25901680, 30075139]; RPS23 (IntAct/CORUM) [PMID 12777385, 14681386, 14681455, 15883184, 25901680, 30075139]; RPS25 (IntAct/CORUM) [PMID 14681386, 14681455, 15883184, 25901680, 30075139]; RPS26 (IntAct/CORUM) [PMID 14681386, 14681455, 15883184, 25901680, 30075139]; RPS27 (CORUM) [PMID 14681386]; RPS27A (IntAct/CORUM) [PMID 14681386, 14681455, 15883184, 25901680, 30075139].
RPS24 is in a complex with RPS28 (IntAct/CORUM) [PMID 14681386, 14681455, 15883184, 25901680, 30075139]; RPS29 (IntAct/CORUM) [PMID 12777385, 14681386, 14681455, 15883184, 25901680, 30075139]; RPS3 (IntAct/CORUM) [PMID 14681386, 14681455, 15883184, 25901680, 30075139]; RPS3A (IntAct/CORUM) [PMID 12777385, 14681386, 14681455, 15883184, 25901680, 30075139]; RPS4X (CORUM) [PMID 14681386, 15883184]; RPS4Y1 (CORUM) [PMID 14681386]; RPS5 (IntAct/CORUM) [PMID 14681386, 14681455, 15883184, 25901680, 30075139]; RPS6 (IntAct/CORUM) [PMID 12777385, 14681386, 14681455, 15883184, 25901680, 30075139]; RPS7 (IntAct/CORUM) [PMID 12777385, 14681386, 14681455, 15883184, 25901680, 30075139]; RPS8 (IntAct/CORUM) [PMID 12777385, 14681386, 14681455, 15883184, 25901680, 30075139]; RPS9 (IntAct/CORUM) [PMID 12777385, 14681386, 14681455, 15883184, 25901680, 30075139]; RPSA (IntAct/CORUM) [PMID 14681386, 14681455, 15883184, 25901680, 30075139]; RSL1D1 (CORUM) [PMID 12777385]; SCYL2 (CORUM) [PMID 12777385]; SLC25A5 (CORUM) [PMID 12777385]; SNU13 (CORUM) [PMID 12777385]; SRP14 (CORUM) [PMID 12777385]; SRPK1 (CORUM) [PMID 12777385]; TCOF1 (CORUM) [PMID 12777385]; TOP1 (CORUM) [PMID 12777385]; TUBA1A (CORUM) [PMID 12777385]; TUBB1 (CORUM) [PMID 12777385]; TUFM (CORUM) [PMID 12777385]; U2AF1 (CORUM) [PMID 12777385]; U2AF2 (CORUM) [PMID 12777385].
RPS24 is in a complex with UBA52 (CORUM) [PMID 14681386]; YBX1 (CORUM) [PMID 12777385].